Organism: Mus musculus
Source: Gene Ontology annotations
Aspect: biological process
Evidence codes: IEA electronic annotation; IMP mutant phenotype; ISO sequence orthology

Genes annotated directly (4):
- Plek (pleckstrin): involved in, IEA; ISO
- Tph1 (tryptophan hydroxylase 1): involved in, IMP PMID:14697203
- Lyn (Lyn proto-oncogene, Src family tyrosine kinase): involved in, IMP PMID:20189992
- Stxbp1 (syntaxin binding protein 1): involved in, ISO

Further genes annotated to more specific terms (3):
- Syk (spleen tyrosine kinase)
- P2rx1 (purinergic receptor P2X, ligand-gated ion channel, 1)
- Fcer1g (Fc receptor, IgE, high affinity I, gamma polypeptide)

GO term: platelet degranulation
The regulated exocytosis of secretory granules containing preformed mediators such as histamine and serotonin by a platelet.
Identifier: GO:0002576
Synonyms: platelet exocytosis
Parent terms: is a regulated exocytosis; is a establishment of localization in cell
Child terms with annotated genes: serotonin secretion by platelet (3); protein secretion by platelet (1)
